Phenotype: abnormal ventral striatum morphology
Species: Mus musculus
Database: Mouse Genome Informatics, Mammalian Phenotype annotations of single-gene genotypes
Description: any structural anomaly of the regions of the nucleus accumbens and some nuclei of the olfactory tubercle that lie ventral to the anterior commissure
Identifier: MP:0004103
Parent terms: is a abnormal striatum morphology
Child terms with annotated genes: abnormal nucleus accumbens morphology (3)

Genes whose perturbation gives this phenotype (7):
- Arx (aristaless related homeobox): Arx<tm2Kki>/Y PMID:19605412
- Ebf1 (early B cell factor 1): Ebf1<tm1Rug>/Ebf1<tm1Rug> PMID:10556054
- Gsx2 (GS homeobox 2): Gsx2<tm1Ssp>/Gsx2<tm1Ssp> PMID:11731457
- Htt (huntingtin): Htt<tm2Detl>/Htt<tm2Detl> PMID:17715336; Htt<tm2Detl>/Htt<+> PMID:17715336
- Reln (reelin): Reln<rl>/Reln<+> PMID:11982630
- Sox1 (SRY (sex determining region Y)-box 1): Sox1<tm1Vep>/Sox1<tm2Vep> PMID:15882093
- Zfp503 (zinc finger protein 503): Zfp503<tm1.1Lif>/Zfp503<tm1.1Lif> PMID:32170006

Further genes annotated to more specific terms (2):
Clock, Cd81
